# PMC8339352-Table 1.xlsx-Virus infected-Down-regulated 4

Organism: Homo sapiens
Source: Enrichr library Rummagene signatures
Set type: gene sets mined from supplementary tables of open-access papers
Resource: https://rummagene.com/

Labelled down (25):
- RAB11FIP1 (RAB11 family interacting protein 1)
- STAT2 (signal transducer and activator of transcription 2)
- PPOX (protoporphyrinogen oxidase)
- MEF2D (myocyte enhancer factor 2D)
- PLIN4 (perilipin 4)
- ANKRD6 (ankyrin repeat domain 6)
- EPS15 (epidermal growth factor receptor pathway substrate 15)
- BNIP3L (BCL2 interacting protein 3 like)
- PDXDC1 (pyridoxal dependent decarboxylase domain containing 1)
- SNX1 (sorting nexin 1)
- ITM2B (integral membrane protein 2B)
- ZFYVE16 (zinc finger FYVE-type containing 16)
- OPTN (optineurin)
- ITCH (itchy E3 ubiquitin protein ligase)
- PPARG (peroxisome proliferator activated receptor gamma)
- VPS41 (VPS41 subunit of HOPS complex)
- GRN (granulin precursor)
- AASS (aminoadipate-semialdehyde synthase)
- PDXDC2P (pyridoxal dependent decarboxylase domain containing 2, pseudogene)
- PDCD6IP (programmed cell death 6 interacting protein)
- PPARGC1A (PPARG coactivator 1 alpha)
- PINK1 (PTEN induced kinase 1)
- VAMP8 (vesicle associated membrane protein 8)
- CALCOCO2 (calcium binding and coiled-coil domain 2)
- ACBD5 (acyl-CoA binding domain containing 5)

Study: PMC8339352
